SK-MM-2
Homo sapiens, Harmonizome dataset Klijn et al., Nat. Biotechnol., 2015 Cell Line Gene Expression Profiles

Set type: cell line
Association: gene-cell line associations by differential expression of gene across cell lines
Measurement: gene expression by RNA-seq

High expression (1638):
LRRC24, LRRC14, LOC100506730, ERN1, NXPH4, NARS1, WDR7, IER3IP1, KIAA1328, ANKDD1A, GMPPB, ZFTRAF1, ZNF550, EIF2AK3, PIGN, RELCH, FECH, SH2B1, ME2, ZNF681, NFATC2IP, LOC100507283, RUNX2, GPAA1, ZNF519,
RPL30, MBD1, FOXH1, PKP4, RPSA2, ZNF598, ELAC1, SNORD63, PGGHG, PDIK1L, TMEM198B, RUFY3, TRIM72, POLI, MST1, DNAAF4-CCPG1, PGAM2, TXNL1, ZNF34, LMAN1, DNAJC4, LOC100506538, ANKMY1, MANF, CLN6,
MIR600HG, RNMT, LOC100506472, SPATA25, BCL2, MIR616, DDHD1, TMED10, CCPG1, SNORD58A, INHBE, LRRCC1, SLC9B1, TSSK3, CCDC148, VPS13B, FANCF, C2CD2L, INSR, HDHD2, PTDSS1, SLC25A42, ATXN2L, SCARNA15, TMPRSS9,
ATF6B, LINC02878, MEX3C, CUTALP, TUBGCP6, LOC100130746, VPS4B, LINC01061, PAIP2B, LOC642236, TRIM66, ZNF548, TBCEL, FBXL6, HSD17B8, SLC6A9, MT-TC, SNORD87, MT-TY, PROB1, HEMK1, LOC100505549, TMED9, VMAC, TMEM218,
PRR34, CISD2, SLC33A1, STT3A, OGT, SNX19, OGFOD2, TREX2, CXXC1, FOXRED1, QTRT1, NSUN5P1, EOLA1-DT, FKBP11, MIR9-3HG, SNORD58C, ZFAND1, FOXN3-AS1, PCMTD1, NICN1, DCAF4, TTC14, SYTL1, GPR155, ATP13A1,
PLEKHA7, BCL2L11, CPEB3, ZCCHC2, ZZEF1, SMAD4, NSUN5P2, TMC3, ZNF500, CCDC134, RPLP1, KDSR, SPCS2P4, LOC653712, NUP62, INPP4A, PHYKPL, ZNF252P, CCDC163, CDK11A, ADM2, LOC145783, PDK1, CREBZF, PPP1R3E,
LINC01126, KIFC2, ADHFE1, SLC52A2, CBX4, EML2-AS1, PRR34-AS1, NEMP1, FAM229A, CBY3, RTN3, C17orf107, HIRIP3, ZNF580, AFG3L2, KANSL1, ZNF707, METTL4, CHRNE, CEP192, NEAT1, DRC2, SPCS3, ALG9, PMAIP1,
RBM45, ZNF202, SLC44A1, ADCK5, DYM, FHIT, ALDH1L2, RABAC1, LOC100507258, RECQL4, RSRP1, TXNDC5, IL4I1, SHMT2, CFAP70, TRIM52, CPSF1, CSPP1, PEX2, PJVK, ANKRD49, PLEKHH3, CIMAP1B, ARMCX3-AS1, ERVK13-1,
ZNF7, LMBRD2, LRRC69, MBD2, SNORD1C, DCPS, GPT, PCGF5, OCLM, NKTR, FBXW7, CASP8, MTDH, UCP3, CNPPD1, ARSG, LINC00174, PAAF1, SESN2, BTN3A1, CDK5RAP3, NEURL2, MIR600, MIR939, ACAD8,
ZC3H10, SCARNA17, MROH1, MANEA, EML6, SEL1L, CFAP44, VESTAR, TSPYL2, UBE2E1, THTPA, SPATA24, ZNF252P-AS1, LOC100288798, HINFP, VPS39, MIR4517, SRPRA, AGAP5, ANKRD24, CALCOCO1, DPAGT1, LTBP4, OTUD6B, SRSF8,
LEAP2, LOC100287329, SNHG6, LIN52, SELENOS, LARP1B, CATSPERQ, EOLA2-DT, LOC100129917, CDK2AP2, ATP5F1A, LOC100132356, BMS1P4, LENG8, OTUD6B-AS1, MAN1C1, CEP76, UTP3, MEI1, ARMCX3, TBX6, METTL3, RBM12B-AS1, TMEM101, BRICD5,
MPPE1, EDEM1, ZNF675, TXNDC15, ZNF37BP, ZNF275, TAB1, MCMDC2, SNTB1, PABPC1L, ACTMAP, FICD, PAOX, XPOT, UBE2J1, LIME1, SNORD58B, KIF21B, RNPC3, LOC642441, SNX16, LOC153684, CDK11B, RRS1, WDR90,
NT5DC2, TRAM1, SLC12A6, AMPD1, HYOU1, SSR4, CTAGE7P, GAPDHS, CATSPERG, RHBDD1, SYVN1, MRE11, ZGLP1, SEC11C, SUPT7L, SPCS2, ZNF436-AS1, SRPRB, SMDT1, ITIH4, DNASE2, CNOT6L, PIGF, DNAJC3, EZH1,
U2AF1L4, LAP3, SKA1, RPLP0, INO80B, LOC100129216, SLC38A5, KANSL1-AS1, TAOK2, C18orf54, DNAH1, LINC00471, DMXL1, NPIPA5, RBM12B, TAPBPL, RAD51-AS1, CACNB1, GCNA, DUSP28, ANKRD12, RAB11FIP2, HSPA13, GOSR2, BLOC1S5-TXNDC5,
SLC23A1, DENND2C, ZSCAN20, PIAS1, UBE4A, PSMG2, BTN3A3, ABCD4, VCPIP1, DNAAF8, LYSMD3, ST6GALNAC4, GORASP2, FKBP2, DEPTOR, TONSL, GNG3, MIR4751, FBXO46, RAPGEF2, MBLAC2, GHDC, ZNF740, SS18, RALGAPA1,
LOC100506469, LOC100652768, SSR3, TECTA, CDIPT, TXNDC11, GMPPA, STRBP, COA4, RNF123, LOC100289230, RPS6KL1, LOC100506459, CUTA, SEH1L, TEX9, SGSM3, NEK9, BMP6, UBXN4, ATF5, GPLD1, CAPN11, ZBTB44, ELMOD3,
RETREG3, THOC1, CALML4, GLIDR, PKD1P1, NOP53, EFCAB13, UQCRB, NRSN2-AS1, TMEM192, EIF4EBP3, MATN1-AS1, POGLUT1, GOLGA8B, RPL17-C18orf32, RAB6A, ZSCAN22, MSTO2P, DNAJC1, INO80B-WBP1, UBIAD1, TPGS2, BRAF, OVOL3, ZNF785,
RPL17, CRAMP1, LINC01023, RRAGD, IQCH-AS1, SLC25A25-AS1, SLC23A3, FBH1, EBAG9, SEC11A, STBD1, SERP1, SNORA75, FUT2BP, TNFRSF18, MIR3934, LPCAT4, TMEM143, TP53INP1, MIR186, PCDH12, ZNF91, ATG2B, GIPR, FDXACB1,
CLUHP3, ZNF619, MGAT2, ZNF213-AS1, ZNF852, GMDS-DT, P2RY11, FAM47E-STBD1, SULT1A1, FAM53C, RBIS, LOC100505716, SLC33A2, APBB3, MSANTD2, AGA, LOC100506746, DNAJB9, ALG2, C2orf92, SCAPER, DERL3, GOLGA6L5P, FAM86C1P, GTPBP2,
LOC100131564, KAT2A, CCDC78, PM20D2, EEF1B2, CELF6, POLR1HASP, LENG9, TMED10P1, LOC100506639, ARPC5L, UNC13B, SEC61B, TENT5C, ZSCAN26, SLC10A5, TRABD, CYP2R1, ARAP1, NAPG, LOC100270804, RASA4CP, MIR1304, CEP57, ROCK1P1,
DDX12P, JMY, COPE, FLJ41757, ZCCHC8, LOC100506282, PDE6G, EPM2AIP1, CLK1, SP140, SEC61A1, SEPTIN1, HDDC3, MST1P2, HCG27, PIF1, MYH7B, PRDM1, ZNF789, AVIL, ZNF250, NDST2, MMP19, DGLUCY, ACACB,
RALBP1, TMEM140, TAF4B, SPATC1L, GLIPR1L1, HYKK, BCS1L, EMC2, ATM, MIA3, LOC441124, LOC642846, SNORA60, TMEM259, MAN1A2, GABPB1-AS1, FUZ, SWT1, ICAM5, STAT2, ARAP1-AS2, MAN1A1, SMCHD1, PTPN2, TLCD5,
CADPS2, FLRT1, IMPA1, SMAD2, USP30-AS1, YPEL3, DDIT3, MIR4453HG, GAB1, EDEM3, SNORD5, BLOC1S6, DERL1, SMAD1, ERP29, GCDH, GLT8D1, PAN2, STKLD1, PIAS2, ZKSCAN8P1, POPDC2, SZT2, ZNF770, DTWD1,
FAM114A2, TMEM258, COXFA4L2, TAF1, IL6R, ALG10B, GOLGA8A, ZKSCAN8, TMEM214, MIR4712, HCG11, ARMCX6, CA11, AKNA, NKAPD1, NPRL2, RDH5, AHSA2P, B4GALT3, SNORA70, AGBL3, ARHGEF12, NUDT13, GLDC, MYBPC2,
LINC00667, SLC10A7, FASTKD1, SESN1, DUSP22, MYDGF, SNORD20, ARR3, GBA2, TUT1, BCOR, ATP2A1, MIR3916, CARINH, GPAT2, SPDYE1, SNHG20, ZNF263, FAM76B, VIRMA, TMEM39A, ARSA, ATG16L2, CD160, ZNF24,
LOC644794, LINC00921, SERINC4, CRYGS, SLC39A3, MIR4453, ARK2N, ADM5, LINC00999, ZSCAN30, EEF1AKMT3, TRMT13, TJAP1, ZBTB11-AS1, ZMYM6, RAB26, CREBRF, FAHD2CP, SSR1, ZBED3-AS1, ETFBKMT, TRAPPC8, CRELD1, LOC100289561, WDR97,
LOC100131691, AMY2B, FOXO4, STX5, KRTCAP2, DICER1-AS1, ATP5MG, QPCTL, ORMDL1, CAMK1D, INTS8, APRG1, ETV2, ANKAR, CPT1B, TMT1A, RPLP2, IFI35, SNORA25, KBTBD8, TMEM161A, CARD14, FYRD1, SPCS1, LINC00652,
IFFO1, VN1R1, SNORA18, LONP1, PARP8, SNORD31, CYP27B1, FAM86FP, LETMD1, DESI1, NXF1, PIGM, LOC728743, PTDSS2, GOLGA2P5, EIF4E3, PLA2G6, COL4A3, L3MBTL1, PTPN18, TIRAP, FLACC1, TREX1, AKAP13, TMEM219,
MALT1, COMMD5, LINC01530, TBC1D17, PDE4A, AMT, SECISBP2, PEX12, RPL7, P4HB, HMGN4, SNHG21, CCR10, SNORD110, TRAPPC6A, VPS11, DDX51, SLC25A45, TMEM50B, TCEA1, STOM, CLIC2, KCTD13, RCCD1, LOC286367,
IRF3, PGP, EPG5, PRKAR2A-AS1, TRPM7, LOC100133315, FRG1BP, TEX264, AP1G2, TRMT10B, C6orf163, TERF1, MSANTD4, GARIN1A, LOC100130428, SMIM19, GFPT1, TGFBR3L, SETD4, PIGB, ZBTB38, CANX, ARHGAP9, MIR937, LOC644961,
UBN2, ZFP69B, TSEN15, BLTP3A, PABIR1, ORMDL3, NKPD1, LOC100505620, SIL1, EXOSC5, SLFNL1, KLHL3, LOC283693, FNDC8, TMEM268, TAS2R5, CHST12, MZF1, CHRNA10, ZNF224, HIKESHI, ZNF181, DNASE1L2, LINC00324, CTC1,
RNF135, STIMATE, TPD52, ATP6V1C2, EIF3G, NUCB2, ZC2HC1A, KDM8, FREY1, ZNF284, UBA6-DT, SP100, PRSS53, ZNF397, GUSB, LOC100287497, LOC100653247, CLDN15, ZNF600, TUT7, SLFNL1-AS1, CDKN1B, EPB41, GDF9, CHKB-CPT1B,
HSP90B1, CASP10, NBN, RPUSD4, SNX22, ABHD14A, COMMD3, XRRA1, TMEM222, CHAC1, NCOA2, LOC100630923, TMCC1-DT, RNF214, FCHSD2, MRPS25, ANAPC5, RPL8, CEP83, LINC01089, MSTO1, CCDC88B, INTS4, LOC100129104, SNORD52,
SNORD45B, PIGH, ZNF141, TOB2P1, NBR2, TRIM27, GRIPAP1, MTHFD2, CBS, SCRIB, MIR4750, RUSF1, SIK3, PPIB, METTL1, SMG1P5, SLC43A1, ABCA7, C21orf91, SNRK, SGSH, CLPTM1L, SCARNA27, POLN, ARGLU1,
FBXL17, GRK4, LOC100132352, CARF, CARNS1, ENGASE, TMEM205, TIAL1, PRORSD1P, MDN1, OSCAR, POLR2J4, ZNF587, ASB16-AS1, MATN1, STARD5, TAF1A-AS1, ZNF417, RYBP, RYR3, NPIPA3, SVIP, USO1, ZNF709, LOC100133039,
IKZF5, EML5, IFI27L1, TTC31, PCK2, HSP90B3P, ZNF493, RPRD1A, MBD6, RASSF1, CCDC159, KLLN, CCDC32, CDYL, MRM1, PPOX, COX6C, ANKZF1, HDAC6, FAM86HP, CREB3L2, RBM5, UVRAG, BCLAF3, PSMD6-AS2,
TNKS2-DT, TMCC3, LINC00539, PTCH2, HM13, FNBP4, ZFC3H1, C4B_2, SLC35E2B, XRN1, PABPC1, UBE2Q2P1, ZNF251, LPIN1, C8orf44, PKD1, ALDH6A1, MEF2A, PDIA6, EPM2A, MDFIC, ARMC1, GCNT7, SNORD30, FLJ38717,
SEMA4D, MUSTN1, EEF1D, SPATS2, ATP6V1G2, TSPAN33, LDLRAP1, MIR635, SNORD50B, MFSD6, NIPAL2, SNORD51, LOC653739, EMC1, SUPT3H, LRRC8D, WDR6, BTN2A3P, C4B, LOC644656, HCLS1, ZNF233, LOC100289092, SUN2, DDOST,
RBCK1, SCARNA16, SHARPIN, GLCCI1, ZNF816, C4A, ZNF271P, ZNRD2-DT, STAB2, C18orf32, ZBED3, SLC16A8, SREBF2, MARCHF9, SNORD94, SNORD69, KMT2E-AS1, ENOX2, THYN1, ASB16, SLC38A10, OGA, GRIK5, CBX3P2, MAF1,
CBX7, MAT2A, HSF1, CCDC82, C11orf71, MINAR1, ZSCAN9, PATL2, BTAF1, SNORA5B, ZNF432, PCNX2, IL12RB2, TRIM78P, IRAK4, MFSD11, PRKRIP1, NPIPA2, BORCS8-MEF2B, SRGAP2, LINC-PINT, STAB1, SLC46A1, GUSBP4, SLC1A5,
WBP1, LOC100506458, MIDEAS, WDR45, MAN2C1, CDK14, SND1, STARD9, MIR3652, FUT1, LRRC37A2, PRR22, RFT1, TTC17, PLCL2, EML2, R3HDM1, LOC100288162, RAB30-DT, SLC35B1, PRELID3A, SNORD18C, ATP8B5P, ATG4A, TMEM106A,
RNF187, HERC2P2, MPV17L2, SFXN2, PPAN-P2RY11, ZRANB2, PRR29, TTC41P, MCEE, INTS5, PCBP1-AS1, MEF2B, NPIPB11, BSCL2, SCOC-AS1, RBM5-AS1, ASS1, GTPBP1, DNAJC3-DT, NADK2, DCDC2B, DPH2, TAPT1-AS1, DLEC1, JRKL,
ARMC5, MIMS1, PGPEP1, RMDN1, CFAP68, NR2C2, COMMD3-BMI1, RNF157, LOC100506302, SREK1, ZNF558, AFF1, LOC391322, D2HGDH, STAG3L3, MT-TE, BORCS6, ARFGAP2, LOC100379224, SLX4IP, PIM2, RCC2, GIGYF1, GPR179, VPS37B,
LOC646762, CHRNB1, ACTL10, TMEM25, NPIPB3, LOC256880, POU6F1, THAP5, DOP1A, TRIB3, ZNF691, WDR83OS, STK38, CCER2, ATP1A3, CTH, CATSPER2, ZNF573, BST2, PHTF1, BAZ2A, ANKRD46, MOB1B, NPIPB5, CWF19L2,
STARD7-AS1, INCA1, NIPSNAP3B, KANSL1L, TPP2, MIR17HG, CEP83-DT, ADAM1A, ALKBH5, AOC3, BMI1, CROCC, DPH6, ACBD4, HNRNPU, DCAF16, LOC100507306, MT-ND6, FBXO48, WDR83, VPS28, RPS25, CAND2, WARS1, MFNG,
ELP2, FMNL1, SNORD54, TMX2, RNF103, MARS1, C15orf62, DENND1B, TMEM129, PROCA1, MX1, TRIM5, GNRHR, ITM2C, PREB, STARD7, SLC13A4, PIGV, KAT6B, SPSB3, TMOD4, BTN2A2, OSBPL7, VRK3, ZDHHC23,
CNPY3, TAF1D, PLEKHM3, STT3B, YJU2B, SLC39A8, RBM33, LOC401320, GADD45B, SNORA8, TAFAZZIN, SCARNA9, ATF2, RPN1, LINC00957, GTPBP3, SARM1, ALDH5A1, ZNF33A, TBC1D9, CUL9, SNORA13, HVCN1, RPL10, TNPO2,
IRF5, LOC389765, ZBTB3, BSDC1, COMTD1, MIR641, NPIPA1, NRIP2, TIGD3, CLEC2D, TMEM175, MINDY1, GFI1, CACTIN-AS1, ZFP41, RPL28, CYP2D7, SEMA3F-AS1, PHIP, C21orf91-OT1, STX17, EIF3H, MT-TL1, ATF4, LOC554249,
STAT4, SNHG5, LOC339666, TUBG2, HAGHL, FTCD, NPFF, FAM174C, SNORD6, ABHD3, UBE2E2, ZNF37A, MPND, NADSYN1, MTERF3, ARID1A, TMEM131, HERC5, BET1L, PLD6, ZNRF2P2, TCEANC, SH3BGRL2, LMAN2, BCDIN3D-AS1,
HEXA, FAM227B, STK17B, BMF, ARHGAP45, IVD, SGF29, FTH1P3, MIB1, SLC39A9, ACAD11, TBC1D3, FOXO3, SEC24D, ACVR2B-AS1, AGAP6, MALINC1, FAU, SNORA72, PYCR1, MIR611, RNF157-AS1, LOC100506014, SEC31B, PDPK1,
TAS2R20, NEU3, ITGAL, APOL6, SSR2, TBC1D4, CYP2U1, USP36, MYC, RNF19A, SIDT2, PLD3, ZNF16, LOC202181, SART3, SNORA41, CRELD2, TFAP4, TIFA, UBAP1L, ZNF780A, C8orf44-SGK3, USP14, KMT2A, DXO,
CLCN4, CIRBP-AS1, EBLN3P, POLR3GL, VAPA, LYSMD4, LOC374443, HLCS, SLC25A20, SNORD19, RPS5, LOC100506127, SNORD27, SNHG32, TOR3A, SNORA56, TATDN2, SNORD28, ZNF17, MSH4, STAC3, SNORD59A, LOC100134368, MIR7-1, PRRT3,
UBE2G2, ACSM3, YIPF4, PQBP1, EIF3J-DT, TRIQK, GABPB1-IT1, SNORD14D, FBXL20, CNPY2, CACTIN, MIB2, LINC00933, PFKFB1, MIR3620, LTK, RPL32P3, NCDN, LOC100506325, CEBPG, ZSCAN16, ANKRD16, CYTH1, LOC100291105, SPEN,
LOC90834, ZNF514, MAT2B, ZBTB32, LOC283588, DTX3, LOC100506473, SNORA55, FOXN2, VEGFB, OAS2, PHACTR4, HP1BP3, IL11RA, TEPSIN, SNORA40, ATP8B2, BEND3P3, IFNAR2, KAT8, SNORA5A, SNORD60, CHMP1B, ICAM3, IFRD2,
PAXIP1-AS2, ZNF865, PPM1M, FLJ32255, SRP14-DT, STC2, MIRLET7D, PLXNC1, MAP2K7, COPZ2, RPL36, CHKB, ZNF571-AS1, PGBD4, TFAP2E, PLPP5, SLC25A38, BMS1P20, RIOX2, LOC100506486, VPS51, TMUB2, YLPM1, TBC1D20, ANKHD1-EIF4EBP3,
MYO18A, ZBTB10, TSC22D3, LOC100130219, LOC338667, TMCO4, ZNF862, USP22, POLR2K, HINT2, SNORA52, AMIGO3, GHRL, TECPR1, PLAGL2, CCDC15, HLA-DOB, LOC730257, ZNG1B, PFDN5, LINC00852, SNX32, TMEM260, ZNF248, SNHG1,
POP5, GEN1, FBXO43, ERLEC1, IDH1-AS1, LOC100506276, TRIM11, SNORD45A, LOC100506504, DEF6, BMP8B, GHRLOS, ACRV1, LOC100134091, PRDX4, DDX11, ZNF763, UTP23, SLC35E3, LINC00342, RPL29, UCN, SUDS3, ZNF692, LOC100130357,
MIR4691, TMTC4, RASGRP3, SLC5A2, CIRBP, LOC100505951, FAM117A, SNORD19B, WIPF1, MON2, SLC1A4, CCDC39, ATXN7L1, ARFGEF2, PNPLA7, UNKL, DNAH5, MIR1291, VPS13A, OXR1, LIMD1, NLRP9, ZNF623, ZNF525, LENG1,
AOC2, FAM78A, NFRKB, SAP30L, RAD9A, UBXN2B, PMS1, PRR14, ATF6, NDOR1, NUDT22, PMS2P3, STIM1, ZNF324B, PROX2, LIN37, EPB41L4A-AS1, HERPUD1, TMED3, TEX261, LINC00235, ZNF235, HDAC10, OSTC, BCDIN3D,
ZNF337, ENOSF1, MARCHF1, YTHDF3, RAPSN, ARHGAP4, SELPLG, EDEM2, LINC00847, PITHD1, B4GALT7, CLK3, SNORA32, TRIM65, TMC8, CEMP1, PIGK, ATP5IF1, MAP4K1, PPP6R2, PIK3IP1, LCT, SIAE, AUP1, TLR9,
DMTF1, LINC01347, UPK3BL1, CCDC97, MIR4687, GMFG, CDAN1, SNORD78, LOC100506114, OS9, ZNF808, PPP1R2, KCNAB1, LTO1, IZUMO4, SPAG8, PHF7, PUS3, CDON, RAD17, SGK3, SNHG8, NEK1, SLC7A5P1, CEP295,
MRTO4, RSAD1, GALT, SNORD18A, CCDC154, GNPTG, SNORD14C, PGAP3, TMEM97, MAGT1, ING4, IFI6, SRSF5, PCBD2, ARID5A, GRIN3B, DDX10, ATP5MC2, SNORD48, TRMT2A, ESYT1, ANP32A-IT1, LOC389247, LOC100506518, SLC2A11,
MIR637, COLQ, ZNF226, ZNF75D, CARD8, PCF11, TMEM70, COX20, MARCHF8, POLG2, LY6G5B, DECR1, RPL22, HLA-H, GSDMB, LRIF1, IPO5P1, LOC220729, LOC100335030, ZNF48, IFT46, ZNF780B, LOC440300, FOXN3, SEMA4A,
RORA, SPTY2D1, LTN1, GPT2, CCNL1, PUS7L, PMS2P2, RNH1, STK36, TRABD2A, ZNF761, PGAP2, NEIL1, ZNF324, METTL25B, REX1BD, ZKSCAN4, CLGN, CYP2D6, PREPL, AK2, HDAC5, LIMD1-AS1, DCAF8, JADE1,
LOC100272217, ZNF44, ZFAT, HYCC2, C3orf62, TM9SF2, ACAT1, LOC148413, SBF1, TIMM23B, ARMC6, DCAF4L1, IRF1, MUL1, SNX29, TMEM184C, ALG10, ZNF671, STAT1, ADAM22, C21orf58, HMGN3, ATP6V1E2, LARP1, FGF7P3,
ZNF76, SCMH1, PSAT1, PHGDH, ALG8, TCTA, SELENOK, RECQL5, MESD, PCSK4, NEMP2, RPL23AP64, ARID3B
